Gene list: The retinoid cycle in cones (daylight vision)
Species: Homo sapiens
Database: Harmonizome dataset Reactome Pathways 2024
Link: https://reactome.org/PathwayBrowser/#/R-HSA-2187335
Set type: pathway
Association: protein-pathway associations from curated pathways
Measurement: association by literature curation

Genes (7):
DHRS3, OPN1SW, AWAT2, RBP3, OPN1LW, RLBP1, OPN1MW
